Organism: Homo sapiens
Source: Harmonizome dataset GO Cellular Component Annotations 2015
Set type: cellular component

Genes (446):
MCAM, PDLIM1, PVR, FBLIM1, PPFIA1, CDC42EP1, FZD2, FAT2, ARPC5L, RPS16, RAC1, FAP, CSPG4, ADD1, SYNPO2, RDX, CTNNA3, RPL22, LIMD1, ITGA2, WTIP, PDIA3, CD81, TNS3, GDI2,
TNS4, RPL8, PALLD, PARVG, ADAM17, ITGA6, ATP6V0C, MMP14, GNA13, CORO1C, PAK4, FES, DCAF6, FLOT1, ITGA4, RPL6, TGM2, VASP, CNN1, LIMA1, PCBP2, VCL, ACTN1, ACTC1, SH3KBP1,
PPIB, EHD3, CD59, PLEKHA7, HACD3, AJAP1, RPL5, TNC, HSPA8, ANXA6, CAP1, PLPP3, SCRIB, P4HB, FLRT2, CDH2, NCSTN, MARCKS, PFN1, CXADR, AFDN, EVL, LRP1, ENAH, RHOB,
RHOG, CTNNA2, RPS9, SYNE2, PPP1CB, ARF1, KDM4B, NRP1, JCAD, CD151, PPFIBP1, ITGA2B, TNS1, NUMB, FAT1, PABPC1, PLAUR, GJA1, TEK, PTK2, RPS19, AHI1, RPS11, PIP5K1A, HSPG2,
TLN2, TGM1, THY1, ARHGAP22, PTK2B, RPL9, DLC1, ZNF384, YWHAZ, AATF, VIM, ANKAR, MAP2K1, PDLIM7, WNK3, KIF23, NECTIN1, PIP5K1C, SLC4A2, RPL37A, HYOU1, MTSS1, DSP, ATAT1, TLN1,
LASP1, GNA12, CAT, DAB2, PPP1R9B, RPL12, BSPRY, CTNNB1, ACTN4, ARPC5, RAB10, CTTN, DNM2, NHERF2, RPS14, DAG1, RPL27, MPZL1, CAPN1, GIT2, STX16, HSP90B1, SHROOM3, RPL19, TJP2,
RPS4X, ADAM10, AIF1L, CIB2, DLG5, L1CAM, HSPA5, TPM4, NECTIN2, B2M, TRIOBP, LAP3, AFAP1, ESAM, TRIP6, FLNC, ITGA5, CDH3, MAP2K2, RPS7, DST, BSG, PNMA1, PGM5, SCARB2,
PTPRC, CAV1, MPRIP, FLT1, ITGA7, ACTB, PRUNE1, CASS4, RRAS2, MPP7, ACTN3, NEURL2, GIT1, IQGAP1, MDC1, TRPV4, MAPK1, GRK5, MSN, PDGFRB, ARHGAP31, FZD1, LCP1, SNAP23, PAK1,
FBLN7, PROCR, CD44, FLNA, FERMT2, KIF22, ARHGAP4, ITGB5, YWHAG, FHL1, MME, SDC4, LIMS2, RPL31, SPTBN4, CAPN5, LMLN, RPL13A, SRP68, SYNM, SNTB1, TGFB1I1, NPHP1, RPL38, APC,
NDRG1, ASAP3, MYH6, EPHA2, COP1, APBB1IP, NHS, SORBS3, VEZT, PARD3, CNN3, JUP, RPL10A, LAMTOR3, SPRY4, ZYX, FLNB, ALCAM, TWF1, DES, PEAK1, SDCBP, TNK2, FGFR3, CYFIP1,
ARHGEF7, CSRP1, RPS10, RPLP0, FHL2, CNN2, SHROOM2, SRCIN1, RPL7, OXTR, S100A7, ITGB1BP1, ACTR3, RPS3, LMO7, CTNND2, RHOU, PLEC, ITGA8, ACTR2, TSPAN9, PKP2, ITGB1, LAYN, CD99L2,
ARHGAP24, PRKAR2A, SORBS1, RPL30, MRC2, HCK, PTK7, GRB7, RND3, RND1, G3BP1, ITGB3, TNS2, RPL4, CSRP2, LIMS1, XIRP1, EPB41L2, YWHAB, DOCK7, REXO2, PI4KA, ICAM1, SMAD7, TMEM204,
FLII, TES, RPS29, HSPB1, ARHGAP26, ADAM15, RAC2, LIMK1, OPRM1, CD46, ARF6, STARD8, ITGA11, LPP, ARPC2, FHL3, CDH13, TADA1, NFASC, CDH5, ITGA1, NECTIN3, PARVB, DPP4, TBCD,
CALR, RPS3A, TSPAN4, RPS17, RPS2, NECTIN4, RPL7A, LPXN, AHNAK, AKAP12, EZR, ADAM9, CD9, CDC42, ARPC3, DSC2, MAPK3, RPLP1, PPP1CC, SCARF2, GAK, HSPA9, EGFR, CTNNA1, ADGRE5,
PIANP, GNB2, RPL3, MISP, SSX2IP, RPLP2, PTPRM, NRAP, NPM1, RPS15, PDLIM2, PPP1R12A, CAPN2, SNTB2, EPB41L5, CTNND1, ANXA1, RPS13, CFL1, PXN, NCKAP1, HNRNPK, RALA, FMN1, ACTN2,
RAB21, CD99, NUP214, RPS5, GSN, RRAS, IRF2, CAV2, YWHAE, PACSIN2, NF2, TJP1, FLOT2, RSU1, PLAU, PARVA, MYH7, ITGAV, DIXDC1, JAK1, AJUBA, SLC9A1, IGF2R, ITGA3, CLTC,
PDPK1, CASK, ENG, SDC1, RHOA, RPS8, NIBAN2, NEDD9, NEXN, SENP1, EBAG9, FERMT1, MYH9, BCAR1, C2CD4B, ARPC1B, ZFYVE21, ILK, RPL23, RPL18, ARHGEF2, YES1, DDR2, PDCD6IP, ATP6V0A2,
PPIA, HMGA1, CHP1, EFNB2, ZNF185, SMPX, KRAS, ANXA5, MYO1E, CDH1, NOX4, RPS18, CORO1B, FOCAD, CAMSAP3, YWHAQ, SVIL, KIFC3, PTPRK, LIG4, SPTAN1

Gene set: adherens junction
A cell junction at which anchoring proteins (cadherins or integrins) extend through the plasma membrane and are attached to actin filaments. (Gene Ontology, GO_0005912)
Link: http://amigo.geneontology.org/amigo/term/GO:0005912
